Organism: Caenorhabditis elegans
Source: Alliance of Genome Resources curated wild-type expression

Genes expressed here (1):
- pha-4 (Defective pharyngeal development protein 4): (Nematoda Life Stage, in situ reporter) PMID:31525188

Structure: arc post VR
Embryonic cell of pedigree ABaraaappap, interface between pharynx and hypodermis, form anterior part of the buccal cavity.
Identifier: WBbt:0004566
Synonyms: ABaraaappap
Parent terms: is a posterior arcade cell; is a embryonic cell
